Organism: Mus musculus
Source: Gene Ontology annotations
Aspect: cellular component
Evidence codes: IDA direct assay

Genes annotated directly (1):
- Cln5 (ceroid-lipofuscinosis, neuronal 5): located in, IDA PMID:15207259

Further genes annotated to more specific terms (38):
- Acp2 (acid phosphatase 2, lysosomal)
- Cubn (cubilin)
- Dapk2 (death-associated protein kinase 2)
- Epdr1 (ependymin related 1)
- Fasl (Fas ligand)
- Gaa (glucosidase, alpha, acid)
- Gba1 (glucosylceramidase beta 1)
- Gusb (glucuronidase, beta)
- Hexa (hexosaminidase A)
- Hexb (hexosaminidase B)
- Hgsnat (heparan-alpha-glucosaminide N-acetyltransferase)
- Hpse (heparanase)
- Hspa8 (heat shock protein family A (Hsp70) member 8)
- Ids (iduronate 2-sulfatase)
- Idua (iduronidase, alpha-L)
- Lamp2 (lysosomal-associated membrane protein 2)
- Lgmn (legumain)
- Man2b1 (mannosidase 2, alpha B1)
- Man2b2 (mannosidase 2, alpha B2)
- Naglu (alpha-N-acetylglucosaminidase (Sanfilippo disease IIIB))
- Neu1 (neuraminidase 1)
- Neu4 (sialidase 4)
- Npc2 (NPC intracellular cholesterol transporter 2)
- Nsg1 (neuron specific gene family member 1)
- Nsg2 (neuron specific gene family member 2)
- Pdgfrb (platelet derived growth factor receptor, beta polypeptide)
- Plbd2 (phospholipase B domain containing 2)
- Pld3 (phospholipase D family member 3)
- Prss57 (serine protease 57)
- Prtn3 (proteinase 3)
- Rnaset2a (ribonuclease T2A)
- Rnaset2b (ribonuclease T2B)
- Scarb2 (scavenger receptor class B, member 2)
- Sgsh (N-sulfoglucosamine sulfohydrolase (sulfamidase))
- Snrnp70 (small nuclear ribonucleoprotein 70 (U1))
- Spaca7 (sperm acrosome associated 7)
- Spata31 (spermatogenesis associated 31)
- Zp3r (zona pellucida 3 receptor)

GO term: vacuolar lumen
The volume enclosed within the vacuolar membrane.
Identifier: GO:0005775
Parent terms: is a intracellular organelle lumen; part of vacuole
Child terms with annotated genes: autophagosome lumen (1); azurophil granule lumen (2); lysosomal lumen (34); autolysosome lumen (1)
